GO term: regulation of presynapse assembly
Species: Gallus gallus
Database: Gene Ontology annotations
Description: Any process that modulates the frequency, rate or extent of presynapse assembly.
Identifier: GO:1905606
Synonyms: regulation of presynapse biogenesis; regulation of presynaptic terminal assembly
Parent terms: is a regulation of synapse assembly; is a regulation of presynapse organization
Regulates: regulates presynapse assembly
Aspect: biological process
Evidence codes: IBA biological aspect of ancestor; IEA electronic annotation

Genes annotated directly (2):
- GPC4 (glypican 4): involved in, IBA
- LRFN5 (leucine rich repeat and fibronectin type III domain containing 5): involved in, IBA; IEA

Genes annotated directly: involved in, IEA (12):
CBLN1, APP, LOC107054133, MDGA1, LRRTM3, SLITRK1, LOC121106448, FZD1, EIF4G1, IL1RAPL2, IL1RAP, IGSF11
